Organism: Homo sapiens
Source: Gene2Phenotype (EMBL-EBI) (part 8 of 12)

Genes, continued:
- NPHS1: NPHS1-related nephrotic syndrome (definitive, biallelic autosomal, loss of function) PMID:10577936
- NPHS2: NPHS2-related nephrotic syndrome (definitive, biallelic autosomal, loss of function) PMID:10742096
- NPM1: NPM1-related dyskeratosis congenita (strong, monoallelic autosomal, undetermined) PMID:31570891
- NPR2 (natriuretic peptide receptor 2): NPR2-related acromesomelic dysplasia Maroteaux type (definitive, biallelic autosomal, loss of function) PMID:15146390
- NPR3: NPR3-related enhanced growth and connective tissue abnormalities (strong, biallelic autosomal, loss of function) PMID:30032985
- NPRL2: NPRL2-related familial focal epilepsy with or without focal cortical dysplasia (strong, monoallelic autosomal, loss of function) PMID:26505888
- NPRL3: NPRL3-related familial focal epilepsy with or without focal cortical dysplasia (strong, monoallelic autosomal, loss of function) PMID:26285051
- NR1I3 (nuclear receptor subfamily 1 group I member 3): NR1I3-related intellectual disability (limited, monoallelic autosomal, undetermined) PMID:22726846
- NR2F1: NR2F1-related Bosch-Boonstra-Schaaf optic atrophy syndrome (definitive, monoallelic autosomal, loss of function) PMID:24462372
- NR2F2: NR2F2-related congenital heart defects and 46XX sex reversal (definitive, monoallelic autosomal, loss of function) PMID:24702954
- NR4A2: NR4A2-related developmental disorder (strong, monoallelic autosomal, loss of function)
- NRAS (NRAS proto-oncogene, GTPase): NRAS-related Noonan syndrome (definitive, monoallelic autosomal, gain of function) PMID:19966803
- NRCAM (neuronal cell adhesion molecule): NRCAM-related neurodevelopmental disorder with dysmorphic features, hypotonia, and spasticity (moderate, biallelic autosomal, undetermined) PMID:35108495
- NRDC: NRDC-related neurodevelopmental disorder with microcephaly and brain abnormalities (moderate, biallelic autosomal, loss of function) PMID:41734767
- NRROS: NRROS-related infantile-onset neurodegeneration with intracranial calcification (strong, biallelic autosomal, loss of function) PMID:32197075
- NRXN1: NRXN1-related autism (moderate, monoallelic autosomal, loss of function) PMID:22405623; NRXN1-related Pitt Hopkins-like syndrome (strong, biallelic autosomal, loss of function) PMID:21964664
- NRXN2: NRXN2-related autism (limited, monoallelic autosomal, loss of function) PMID:21424692
- NRXN3: NRXN3-related autism (limited, monoallelic autosomal, loss of function) PMID:22209245
- NSD1: NSD1-related Sotos syndrome (definitive, monoallelic autosomal, loss of function) PMID:11896389
- NSD2: NSD2-related developmental disorder (strong, monoallelic autosomal, loss of function)
- NSDHL: NSDHL-related CK syndrome (definitive, monoallelic X hemizygous, loss of function) PMID:19377476; NSDHL-related congenital hemidysplasia with ichthyosiform erythroderma and limb defects (definitive, monoallelic X heterozygous, loss of function) PMID:10710235
- NSMCE3 (NSE3 component of SMC5/6 complex): NSMCE3-related distinct DNA breakage syndrome (limited, biallelic autosomal, undetermined) PMID:27427983
- NSRP1: NSRP1-related developmental delay, epilepsy, and microcephaly (strong, biallelic autosomal, loss of function) PMID:34385670
- NSUN2: NSUN2-related intellectual disability (strong, biallelic autosomal, undetermined) PMID:21063731
- NSUN6: NSUN6-related neurodevelopmental disorder (limited, biallelic autosomal, loss of function) PMID:37226891
- NT5C3A (5'-nucleotidase, cytosolic IIIA): NT5C3A-related hemolytic anemia (definitive, biallelic autosomal, loss of function) PMID:11369620
- NTNG2: NTNG2-related developmental delay, hypotonia, and autistic features (definitive, biallelic autosomal, loss of function) PMID:31372774
- NTRK1: NTRK1-related congenital insensitivity to pain with anhidrosis (definitive, biallelic autosomal, loss of function) PMID:10090906
- NTRK2: NTRK2-related epilepsy and intellectual disability (strong, monoallelic autosomal, undetermined) PMID:29100083
- NUBPL: NUBPL-related mitochondrial complex I deficiency (definitive, biallelic autosomal, loss of function) PMID:20818383
- NUDCD2: NUDCD2-related brain and cardiac malformations with cholestasis and renal failure (limited, biallelic autosomal, loss of function) PMID:37272762
- NUDT2 (nudix hydrolase 2): NUDT2-related developmental disorder (definitive, biallelic autosomal, loss of function) PMID:27431290
- NUP107: NUP107-related steroid resistant nephrotic syndrome with microcephaly, developmental delay and simplified gyration (Galloway-Mowat syndrome) (strong, biallelic autosomal, loss of function) PMID:26411495
- NUP133: NUP133-related Galloway-Mowat syndrome (strong, biallelic autosomal, loss of function) PMID:30427554
- NUP188: NUP188-related neurodegeneration, cataracts and facial dysmorphisms (strong, biallelic autosomal, loss of function) PMID:32021605
- NUP214: NUP214-related acute febrile encephalopathy (strong, biallelic autosomal, loss of function) PMID:31178128
- NUP54: NUP54-related early-onset dystonia with striatal lesions (moderate, biallelic autosomal, undetermined) PMID:36333996
- NUP62: NUP62-related infantile striatonigral degeneration (strong, biallelic autosomal, undetermined) PMID:16786527
- NUS1 (NUS1 dehydrodolichyl diphosphate synthase subunit): NUS1-related epilepsy and intellectual disability (strong, monoallelic autosomal, loss of function) PMID:29100083
- NYX: NYX-related congenital stationary night blindness (definitive, monoallelic X hemizygous, loss of function) PMID:11062471
- OBSL1: OBSL1-related 3-M syndrome (definitive, biallelic autosomal, loss of function) PMID:19481195
- OCLN: OCLN-related band-like calcification with simplified gyration and polymicrogyria (definitive, biallelic autosomal, loss of function) PMID:20727516
- OCRL: OCRL-related Lowe oculocerebrorenal syndrome (definitive, monoallelic X hemizygous, loss of function) PMID:9199559; OCRL-related Dent Disease (definitive, monoallelic X hemizygous, undetermined) PMID:15627218
- ODAD1 (outer dynein arm docking complex subunit 1): ODAD1-related primary ciliary dyskinesia (definitive, biallelic autosomal, loss of function) PMID:23261302
- ODAD2: ODAD2-related primary ciliary dyskinesia (definitive, biallelic autosomal, loss of function) PMID:23849778
- ODAD3: ODAD3-related primary cillary dyskineasia (strong, biallelic autosomal, loss of function) PMID:25192045
- ODAD4: ODAD4-related primary ciliary dyskinesia with left-right body asymmetry randomization (strong, biallelic autosomal, loss of function) PMID:27486780
- ODAPH: ODAPH-related amyelogenesis imperfecta (moderate, biallelic autosomal, loss of function) PMID:22901946
- ODC1: ODC1-related neurodevelopmental disorder (strong, monoallelic autosomal, gain of function) PMID:30475435
- OFD1: OFD1-related oral-facial-digital syndrome (definitive, monoallelic X heterozygous, loss of function) PMID:11179005; OFD1-related Joubert syndrome (definitive, monoallelic X hemizygous, loss of function) PMID:16783569
- OGDH: OGDH-related neurodevelopmental disorder (moderate, biallelic autosomal, undetermined) PMID:32383294
- OGDHL: OGDHL-related neurodevelopmental disorder with seizures, hearing loss and gait ataxia (moderate, biallelic autosomal, undetermined) PMID:34800363
- OGT: OGT-related developmental disorder (hemizygous) (strong, monoallelic X hemizygous, loss of function); OGT-related developmental disorder (heterozygous) (strong, monoallelic X heterozygous, loss of function)
- ONECUT1: ONECUT1-related neonatal diabetes (strong, biallelic autosomal, loss of function) PMID:34663987
- OPHN1: OPHN1-related intellectual developmental disorder (definitive, monoallelic X heterozygous, loss of function) PMID:12805098
- ORC1: ORC1-related Meier-Gorlin syndrome (definitive, biallelic autosomal, loss of function) PMID:21358633
- ORC4: ORC4-related Meier-Gorlin syndrome (definitive, biallelic autosomal, loss of function) PMID:11477602
- ORC6 (origin recognition complex subunit 6): ORC6-related Meier-Gorlin syndrome (definitive, biallelic autosomal, loss of function) PMID:7710253
- OSGEP: OSGEP-related nephrotic syndrome with primary microcephaly (strong, biallelic autosomal, undetermined) PMID:28805828
- OSR2 (odd-skipped related transciption factor 2): OSR2-related radioulnar synostosis (limited, monoallelic autosomal, undetermined) PMID:41424369
- OTC: OTC-related ornithine transcarbamylase deficiency (definitive, monoallelic X hemizygous, loss of function) PMID:10405441
- OTOGL: OTOGL-related moderate sensorineural hearing loss (definitive, biallelic autosomal, loss of function) PMID:23122586
- OTUD5 (OTU deubiquitinase 5): OTUD5-related neurodevelopmental disorder (strong, monoallelic X hemizygous, undetermined) PMID:33131077
- OTUD6B: OTUD6B-related intellectual disability syndrome associated with seizures and dysmorphic features (strong, biallelic autosomal, loss of function) PMID:28343629
- OTUD7A: OTUD7A-related 15q13.3 deletions phenocopy (limited, monoallelic autosomal, loss of function) PMID:29395074
- OTULIN: OTULIN-related autoinflammatory syndrome (definitive, biallelic autosomal, loss of function) PMID:27523608
- OTX2: OTX2-related syndromic microphthalmia (definitive, monoallelic autosomal, loss of function) PMID:15846561
- OXCT1 (3-oxoacid CoA-transferase 1): OXCT1-related succinyl CoA:3-oxoacid CoA transferase deficiency (definitive, biallelic autosomal, loss of function) PMID:10964512
- OXR1: OXR1-related neurological disease with cerebellar atrophy and lysosomal dysfunction (strong, biallelic autosomal, loss of function) PMID:31785787
- P3H1 (prolyl 3-hydroxylase 1): P3H1-related osteogenesis imperfecta (definitive, biallelic autosomal, loss of function) PMID:17277775
- P4HB: P4HB-related Cole-Carpenter syndrome (strong, monoallelic autosomal, undetermined) PMID:25683117
- P4HTM: P4HTM-related hypotonia, hypoventilation, impaired intellectual development, dysautonomia, epilepsy, and eye abnormalities (definitive, biallelic autosomal, loss of function) PMID:30940925
- PABPC1: PABPC1-related developmental delay (limited, monoallelic autosomal, undetermined) PMID:35511136
- PACS1: PACS1-related intellectual disability (definitive, monoallelic autosomal, gain of function) PMID:23159249
- PACS2: PACS2-related neurodevelopmental disorder (strong, monoallelic autosomal, undetermined) PMID:28867141
- PACSIN3: PACSIN3-related childhood-onset myopathy with hyperCKaemia (moderate, biallelic autosomal, loss of function) PMID:29202928
- PAFAH1B1: PAFAH1B1-related lissencephaly (definitive, monoallelic autosomal, loss of function) PMID:10441340
- PAH: PAH-related phenylketonuria (PKU) (definitive, biallelic autosomal, loss of function) PMID:11935335
- PAK1: PAK1-related neurodevelopmental disorder (strong, monoallelic autosomal, gain of function) PMID:30290153
- PAK3: PAK3-related agenesis of the corpus callosum (definitive, monoallelic X hemizygous, gain of function) PMID:10946356; PAK3-related intellectual developmental disorder (definitive, monoallelic X hemizygous, loss of function) PMID:12884430
- PALB2 (partner and localizer of BRCA2): PALB2-related Fanconi anemia (definitive, biallelic autosomal, loss of function) PMID:17200671
- PAN2: PAN2-related neurodevelopmental disorder with multiple congenital anomalies (moderate, biallelic autosomal, undetermined) PMID:35304602
- PAPSS2: PAPSS2-related spondyloepimetaphyseal dysplasia, Pakistani type (definitive, biallelic autosomal, loss of function) PMID:19474428
- PARN: PARN-related dyskeratosis congenita (definitive, biallelic autosomal, loss of function) PMID:25893599
- PARP1: PARP1-related intellectual developmental disorder (limited, biallelic autosomal, undetermined) PMID:21937992
- PARS2: PARS2-related developmental and epileptic encephalopathy with or without cardiomyopathy (definitive, biallelic autosomal, undetermined) PMID:25629079
- PAX1: PAX1-related otofaciocervical syndrome (strong, biallelic autosomal, loss of function) PMID:23851939; PAX1-related oculo-auriculo-vertebral syndrome (limited, monoallelic autosomal, undetermined) PMID:35879406
- PAX2: PAX2-related papillorenal syndrome (definitive, monoallelic autosomal, loss of function) PMID:11093271
- PAX3 (paired box 3): PAX3-related Waardenburg syndrome (monoallelic) (definitive, monoallelic autosomal, loss of function) PMID:1303193; PAX3-related Waardenburg syndrome (biallelic) (moderate, biallelic autosomal, undetermined) PMID:12949970
- PAX6: PAX6-related Peters anomaly (definitive, monoallelic autosomal, undetermined) PMID:10441571; PAX6-related aniridia (definitive, monoallelic autosomal, loss of function) PMID:12721955
- PAX8: PAX8-related congenital hypothyroidism non-goitrous (definitive, monoallelic autosomal, loss of function) PMID:11232006
- PAX9: PAX9-related tooth agenesis, selective (definitive, monoallelic autosomal, loss of function) PMID:10615120
- PBX1: PBX1-related developmental disorder (strong, monoallelic autosomal, loss of function) PMID:35451537
- PC: PC-related pyruvate carboxylase deficiency (definitive, biallelic autosomal, loss of function) PMID:12112657
- PCARE (photoreceptor cilium actin regulator): PCARE-related retinitis pigmentosa (definitive, biallelic autosomal, loss of function) PMID:20398884
- PCBD1: PCBD1-related hyperphenylalaninemia, BH4-deficient, D (definitive, biallelic autosomal, loss of function) PMID:8352282
- PCBP2: PCBP2-related developmental disorder (limited, monoallelic autosomal, loss of function)
- PCCA (propionyl-CoA carboxylase subunit alpha): PCCA-related propionic acidemia (definitive, biallelic autosomal, loss of function) PMID:10101253
- PCCB: PCCB-related propionic acidemia (definitive, biallelic autosomal, loss of function) PMID:17051315
- PCDH12 (protocadherin 12): PCDH12-related diencephalic-mesencephalic junction dysplasia syndrome (definitive, biallelic autosomal, loss of function) PMID:27164683
- PCDH19: PCDH19-related epileptic encephalopathy early infantile (definitive, monoallelic X heterozygous, loss of function) PMID:18469813
- PCDHGC4: PCDHGC4-related neurodevelopmental disorder with microcephaly and seizures (strong, biallelic autosomal, undetermined) PMID:34244665
- PCGF2 (polycomb group ring finger 2): PCGF2-related craniofacial neurological cardiovascular and skeletal features (Turnpenny-Fry syndrome) (strong, monoallelic autosomal, gain of function) PMID:30343942
- PCNT: PCNT-related microcephalic osteodysplastic primordial dwarfism (definitive, biallelic autosomal, loss of function) PMID:15372530
- PCYT1A: PCYT1A-related spondylometaphyseal dysplasia with cone-rod dystrophy (definitive, biallelic autosomal, loss of function) PMID:24387990
- PCYT2: PCYT2-related complex hereditary spastic paraplegia (definitive, biallelic autosomal, loss of function) PMID:31637422
- PDCD10: PDCD10-related cerebral cavernous malformations (definitive, monoallelic autosomal, loss of function) PMID:15543491
- PDE10A: PDE10A-related childhood-onset chorea with bilateral striatal lesions (strong, monoallelic autosomal, undetermined) PMID:27058447
- PDE4D: PDE4D-related acrodysostosis (definitive, monoallelic autosomal, gain of function) PMID:22464250
- PDE6G: PDE6G-related retinitis pigmentosa (definitive, biallelic autosomal, loss of function) PMID:20655036
- PDE6H: PDE6H-related achromatopsia (strong, biallelic autosomal, loss of function) PMID:22901948; PDE6H-related retinal cone dystrophy (strong, biallelic autosomal, undetermined) PMID:15629837
- PDGFRB: PDGFRB-related familial infantile myofibromatosis (definitive, monoallelic autosomal, gain of function) PMID:23731537; PDGFRB-related premature aging syndrome, Penttinen type (definitive, monoallelic autosomal, gain of function) PMID:26279204; PDGFRB-related Kosaki overgrowth syndrome (definitive, monoallelic autosomal, gain of function) PMID:25454926
- PDHA1: PDHA1-related pyruvate dehydrogenase E1-alpha deficiency (definitive, monoallelic X heterozygous, loss of function) PMID:10486093; PDHA1-related intellectual disability (definitive, monoallelic X hemizygous, loss of function) PMID:10486093
- PDHX: PDHX-related lacticacidemia due to PDX1 deficiency (definitive, biallelic autosomal, loss of function) PMID:11935326
- PDIA6 (protein disulfide isomerase family A member 6): PDIA6-related syndromic neonatal diabetes and asphyxiating thoracic dystrophy (limited, biallelic autosomal, loss of function) PMID:33495992
- PDSS1: PDSS1-related coenzyme Q10 deficiency, primary (strong, biallelic autosomal, undetermined) PMID:17332895
- PDSS2: PDSS2-related coenzyme Q10 deficiency, primary (definitive, biallelic autosomal, loss of function) PMID:17186472
- PECR: PECR-related intellectual developmental disorder (limited, biallelic autosomal, undetermined) PMID:21937992
- PEPD: PEPD-related prolidase deficiency (definitive, biallelic autosomal, loss of function) PMID:15309682
- PET100: PET100-related mitochondrial complex IV deficiency (strong, biallelic autosomal, loss of function) PMID:24462369
- PEX1: PEX1-related peroxisome biogenesis disorder (definitive, biallelic autosomal, loss of function) PMID:9398847
- PEX10: PEX10-related peroxisome biogenesis disorder 6A (Zellweger) (definitive, biallelic autosomal, loss of function) PMID:17041890
- PEX11B: PEX11B-related peroxisome biogenesis disorder 14B (definitive, biallelic autosomal, loss of function) PMID:22581968
- PEX12: PEX12-related peroxisome biogenesis disorder 3A (Zellweger) (definitive, biallelic autosomal, loss of function) PMID:26094004
- PEX13: PEX13-related peroxisome biogenesis disorder 11A (Zellweger) (definitive, biallelic autosomal, loss of function) PMID:10332040
- PEX14: PEX14-related peroxisome biogenesis disorder complementation group K (definitive, biallelic autosomal, loss of function) PMID:15146459; PEX14-related peroxisome biogenesis disorder 13A (Zellweger) (monoallelic) (limited, monoallelic autosomal, dominant negative) PMID:37493040
- PEX16: PEX16-related peroxisome biogenesis disorder 8A (Zellweger) (definitive, biallelic autosomal, loss of function) PMID:11890679
- PEX19: PEX19-related peroxisome biogenesis disorder (definitive, biallelic autosomal, loss of function) PMID:10051604
- PEX2: PEX2-related peroxisome biogenesis disorder 5A (Zellweger) (definitive, biallelic autosomal, loss of function) PMID:10528859
- PEX26: PEX26-related Zellweger syndrome (definitive, biallelic autosomal, loss of function) PMID:12851857
- PEX3: PEX3-related peroxisome biogenesis disorder (definitive, biallelic autosomal, loss of function) PMID:10958759
- PEX5: PEX5-related Zellweger syndrome (definitive, biallelic autosomal, loss of function) PMID:7719337
- PEX6: PEX6-related peroxisome biogenesis disorder 4A (Zellweger) (definitive, biallelic autosomal, loss of function) PMID:17041890
- PEX7: PEX7-related peroxisome biogenesis disorder complementation group 11 (definitive, biallelic autosomal, loss of function) PMID:10083738
- PGAP1: PGAP1-related intellectual disability, encephalopathy, impaired GPI-anchor maturation (strong, biallelic autosomal, loss of function) PMID:24784135
- PGAP2 (post-GPI attachment to proteins 2): PGAP2-related intellectual disability (definitive, biallelic autosomal, loss of function) PMID:23561846
- PGAP3: PGAP3-related hyperphosphatasia with intellectual developmental disorder syndrome (definitive, biallelic autosomal, loss of function) PMID:24439110
- PGK1: PGK1-related phosphoglycerate kinase 1 deficiency (definitive, monoallelic X hemizygous, loss of function) PMID:1547346
- PGM1 (phosphoglucomutase 1): PGM1-related congenital disorder of glycosylation (definitive, biallelic autosomal, loss of function) PMID:19625727
- PGM2L1: PGM2L1-related neurodevelopmental disorder (strong, biallelic autosomal, loss of function) PMID:33979636
- PGM3: PGM3-related immunodeficiency (definitive, biallelic autosomal, loss of function) PMID:24589341
- PHACTR1: PHACTR1-related neurodevelopment disorder (strong, monoallelic autosomal, dominant negative) PMID:23033978
- PHC1: PHC1-related primary microcephaly (limited, biallelic autosomal, undetermined) PMID:23418308
- PHEX: PHEX-related hypophosphatemic rickets (definitive, monoallelic X heterozygous, loss of function) PMID:15029877
- PHF12: PHF12-related developmental disorder (strong, monoallelic autosomal, loss of function) PMID:33004838
- PHF20: PHF20-related neurodevelopmental disorder (limited, biallelic autosomal, loss of function) PMID:41438488
- PHF21A: PHF21A-related Potocki-Shaffer syndrome (strong, monoallelic autosomal, loss of function) PMID:36843358
- PHF5A: PHF5A-related neurodevelopmental disorder with congenital malformations (moderate, monoallelic autosomal, undetermined) PMID:33811463
- PHF6 (PHD finger protein 6): PHF6-related Boerjeson-Forssman-Lehmann syndrome (definitive, monoallelic X heterozygous, loss of function) PMID:12415272
- PHF8: PHF8-related syndromic intellectual developmental disorder, Siderius type (definitive, monoallelic X hemizygous, loss of function) PMID:10398231
- PHGDH: PHGDH-related phosphoglycerate dehydrogenase deficiency (definitive, biallelic autosomal, loss of function) PMID:11034457
- PHIP: PHIP-related developmental delay, intellectual disability, obesity, and dysmorphic features (definitive, monoallelic autosomal, loss of function) PMID:23033978
- PHOX2B: PHOX2B-related central hypoventilation syndrome, congenital, with or without Hirschsprung disease (definitive, monoallelic autosomal, dominant negative) PMID:12438263
- PI4KA: PI4KA-related polymicrogyria, perisylvian, with cerebellar hypoplasia and arthrogryposis (definitive, biallelic autosomal, loss of function) PMID:25855803
- PIBF1: PIBF1-related Joubert syndrome (definitive, biallelic autosomal, loss of function) PMID:26167768
- PIDD1: PIDD1-related neurodevelopmental disorder (strong, biallelic autosomal, loss of function) PMID:33414379
- PIEZO1: PIEZO1-related congenital lymphatic dysplasia with hydrops and/or lymphoedema (strong, biallelic autosomal, loss of function) PMID:26333996
- PIEZO2: PIEZO2-related arthrogryposis, distal (definitive, monoallelic autosomal, loss of function) PMID:23487782; PIEZO2-related ataxia, dysmetria, contractures and scoliosis with normal cognition but loss of discriminative touch perception (definitive, biallelic autosomal, loss of function) PMID:27607563
- PIGA: PIGA-related multiple congenital anomalies-hypotonia-seizures syndrome (definitive, monoallelic X hemizygous, loss of function) PMID:22305531
- PIGB: PIGB-related inherited GPI biosynthesis defect with an axonal neuropathy and metabolic abnormality (definitive, biallelic autosomal, loss of function) PMID:31256876
- PIGG: PIGG-related intellectual disability with seizures and hypotonia (strong, biallelic autosomal, loss of function) PMID:26996948
- PIGH: PIGH-related glycosylphosphatidylinositol biosynthesis defect (strong, biallelic autosomal, loss of function) PMID:29573052
- PIGK: PIGK-related neurodevelopmental syndrome (strong, biallelic autosomal, loss of function) PMID:32220290
- PIGL: PIGL-related coloboma, congenital heart disease, ichthyosiform dermatosis, impaired intellectual development, and ear anomalies syndrome (CHIME) (definitive, biallelic autosomal, loss of function) PMID:22444671
- PIGM: PIGM-related glycosylphosphatidylinositol deficiency (limited, biallelic autosomal, undetermined) PMID:16767100
- PIGN: PIGN-related multiple congenital anomalies-hypotonia-seizures syndrome (definitive, biallelic autosomal, loss of function) PMID:21493957
- PIGO: PIGO-related hyperphosphatasia with intellectual developmental disorder syndrome (definitive, biallelic autosomal, loss of function) PMID:22683086
- PIGP: PIGP-related multiple congenital anomalies-hypotonia-seizures syndrome (moderate, biallelic autosomal, undetermined) PMID:28334793
- PIGQ: PIGQ-related severe early-onset epilepsy (strong, biallelic autosomal, loss of function) PMID:24463883
- PIGS: PIGS-related neurological syndrome fetal akinesia/epileptic encephalopathy (strong, biallelic autosomal, loss of function) PMID:30269814
- PIGT (phosphatidylinositol glycan anchor biosynthesis class T): PIGT-related multiple congenital anomalies-hypotonia-seizures syndrome (definitive, biallelic autosomal, undetermined) PMID:23636107
- PIGU: PIGU-related intellectual disability, central nervous system anomalies and scoliosis (strong, biallelic autosomal, undetermined) PMID:31353022
- PIGV (phosphatidylinositol glycan anchor biosynthesis class V): PIGV-related hyperphosphatasia with intellectual developmental disorder (definitive, biallelic autosomal, loss of function) PMID:17351347
- PIGW: PIGW-related neurodevelopmental disorder with seizures and hyperphosphatasia (strong, biallelic autosomal, loss of function) PMID:24367057
- PIGY: PIGY-related glycosylphosphatidylinositol deficiency (strong, biallelic autosomal, undetermined) PMID:26293662
- PIK3CA: PIK3CA-related overgrowth spectrum disorder with or without megalencephaly, capillary malformation, polymicrogyria and lipomatous overgrowth (definitive, monoallelic autosomal, gain of function) PMID:22658544
- PIK3R1: PIK3R1-related SHORT syndrome (definitive, monoallelic autosomal, undetermined) PMID:23810378; PIK3R1-related agammaglobulinemia (strong, biallelic autosomal, loss of function) PMID:22351933
- PIK3R2: PIK3R2-related megalencephaly-polymicrogyria-polydactyly-hydrocephalus syndrome (definitive, monoallelic autosomal, gain of function) PMID:22729224
- PIP5K1C: PIP5K1C-related lethal congenital contracture syndrome (limited, biallelic autosomal, undetermined) PMID:17701898; PIP5K1C-related neurodevelopmental disorder (moderate, monoallelic autosomal, undetermined) PMID:37451268
- PISD (phosphatidylserine decarboxylase): PISD-related spondyloepimetaphyseal dysplasia with large epiphyses and disturbed mitochondrial function (limited, biallelic autosomal, loss of function) PMID:30488656
- PITX1 (paired like homeodomain 1): PITX1-related homeotic arm-to-leg transformation associated with genomic rearrangements at the locus (strong, monoallelic autosomal, undetermined) PMID:23022097; PITX1-related congenital clubfoot (strong, monoallelic autosomal, loss of function) PMID:18950742
- PITX2: PITX2-related ring dermoid of cornea (strong, monoallelic autosomal, undetermined) PMID:15591271; PITX2-related Axenfeld-Rieger syndrome (definitive, monoallelic autosomal, loss of function) PMID:11301317
- PITX3: PITX3-related cataract with or without ocular developmental defects (definitive, monoallelic autosomal, loss of function) PMID:15286169
- PKD1L1: PKD1L1-related laterality defects (definitive, biallelic autosomal, loss of function) PMID:27616478
- PKDCC: PKDCC-related rhizomelic limb shortening with dysmorphic features and short stature (moderate, biallelic autosomal, loss of function) PMID:30478137
- PKHD1: PKHD1-related polycystic kidney disease (definitive, biallelic autosomal, loss of function) PMID:11919560
- PLA2G6: PLA2G6-related infantile neuroaxonal dystrophy (definitive, biallelic autosomal, loss of function) PMID:16783378
- PLAA: PLAA-related lethal infantile epileptic encephalopathy (strong, biallelic autosomal, loss of function) PMID:28413018
- PLAAT3: PLAAT3-related lipodystrophy syndrome with neurological features (limited, biallelic autosomal, loss of function) PMID:37919452
- PLAG1: PLAG1-related Silver Russell syndrome (strong, monoallelic autosomal, undetermined) PMID:33291420
- PLCB1: PLCB1-related epileptic encephalopathy, early infantile (strong, biallelic autosomal, loss of function) PMID:20833646
- PLCB4: PLCB4-related auriculocondylar syndrome (strong, monoallelic autosomal, undetermined) PMID:22560091
- PLCE1: PLCE1-related nephrotic syndrome (definitive, biallelic autosomal, loss of function) PMID:17086182
- PLCH1: PLCH1-related holoprosencephaly (limited, biallelic autosomal, undetermined) PMID:33820834
- PLD1: PLD1-related cardiac valvular dysplasia (definitive, biallelic autosomal, loss of function) PMID:27799408
- PLEC (plectin): PLEC-related epidermolysis bullosa simplex and limb-girdle muscular dystrophy (strong, biallelic autosomal, loss of function) PMID:15681471
- PLK4: PLK4-related microcephaly, growth failure and retinopathy (definitive, biallelic autosomal, loss of function) PMID:25344692
- PLOD1 (procollagen-lysine,2-oxoglutarate 5-dioxygenase 1): PLOD1-related Ehlers-Danlos syndrome, kyphoscoliotic type (definitive, biallelic autosomal, loss of function) PMID:1345174
- PLOD2: PLOD2-related Bruck syndrome (definitive, biallelic autosomal, loss of function) PMID:15523624
- PLOD3: PLOD3-related bone abnormalities, cataract, arterial rupture and deafness (BCARD Syndrome) (moderate, biallelic autosomal, loss of function) PMID:18834968
- PLP1: PLP1-related leukodystrophy hypomyelinating (definitive, monoallelic X hemizygous, loss of function) PMID:11071483; PLP1-related spastic paraplegia (definitive, monoallelic X hemizygous, undetermined) PMID:14452137
- PLPBP: PLPBP-related vitamin-B6-dependent epilepsy (strong, biallelic autosomal, loss of function) PMID:27912044
- PLS3: PLS3-related osteoporosis with fractures (definitive, monoallelic X hemizygous, loss of function) PMID:24088043; PLS3-related diaphragmatic hernia and body-wall defects (moderate, monoallelic X heterozygous, gain of function) PMID:37751738
- PLXNA1: PLXNA1-related neurodevelopmental disorder (limited, biallelic autosomal, loss of function) PMID:34054129; PLXNA1-related neurodevelopmental disorder with seizures (limited, monoallelic autosomal, undetermined) PMID:28464511
- PLXNB2: PLXNB2-related hearing loss, amelogenesis imperfecta and intellectual disability (moderate, biallelic autosomal, loss of function) PMID:38458752
- PLXND1: PLXND1-related Moebius syndrome (limited, monoallelic autosomal, undetermined) PMID:26068067; PLXND1-related cardiac malformation syndrome (strong, biallelic autosomal, undetermined) PMID:24254849
- PMM2: PMM2-related congenital disorder of glycosylation (definitive, biallelic autosomal, loss of function) PMID:10527672
- PMPCB: PMPCB-related neurodegeneration in early childhood (strong, biallelic autosomal, undetermined) PMID:29576218
- PMS2: PMS2-related constitutional mismatch repair deficiency syndrome (CMMRD) (definitive, biallelic autosomal, loss of function) PMID:26318770
- PNKP: PNKP-related ataxia-oculomotor apraxia (definitive, biallelic autosomal, loss of function) PMID:20118933
- PNPLA1 (patatin like domain 1, omega-hydroxyceramide transacylase): PNPLA1-related congenital ichthyosis (strong, biallelic autosomal, undetermined) PMID:22246504
- PNPLA2: PNPLA2-related neutral lipid storage disease with myopathy (strong, biallelic autosomal, loss of function) PMID:17187067

Panel: G2P DD panel
